Organism: Gallus gallus
Source: Gene Ontology annotations
Aspect: molecular function
Evidence codes: IBA biological aspect of ancestor; IEA electronic annotation

Genes annotated directly (1):
- RILP (Rab interacting lysosomal protein): enables, IBA; IEA

Genes annotated directly: enables, IEA (10):
DNAH5 DNAH3 A0A8V0X8G2 RAB11A DNAH7 DNAH17 RAB11FIP3 DNAH9 DYNC2H1 DNAH10

Genes annotated directly: enables, IEA; IBA (5):
- DNAH1
- DNAH12
- DNAH5L
- DNAH8
- DYNC1H1

Genes annotated directly: enables, IBA (6):
- RILPL1 (Rab interacting lysosomal protein like 1)
- HOOK3 (hook microtubule tethering protein 3)
- BICD2 (BICD cargo adaptor 2)
- HOOK1 (hook microtubule tethering protein 1)
- RILPL2 (Rab interacting lysosomal protein like 2)
- CCDC88A (coiled-coil domain containing 88A)

GO term: dynein light intermediate chain binding
Binding to a light intermediate chain of the dynein complex.
Identifier: GO:0051959
Parent terms: is a protein binding
